# 16239301-SuppTable2b

Organism: Homo sapiens
Source: Harmonizome dataset GeneSigDB Published Gene Signatures
Set type: PubMedID
Association: gene-PubMedID associations by PubMedID of publication reporting gene signature
Measurement: association by data aggregation

Genes (58):
ABCA1 ACSL6 ALCAM AMIGO2 APOBEC3A AQP3 BCAS3 CCR2 CEACAM6 CITED2 CLCA2 CLEC16A CYP4B1 DEFB126 ELSPBP1 FGF12 FICD FILIP1L FMO4 FUT2 GAB1 GABRR1 GNMT GTF2A1L H3C6
ITGB6 JAM2 KCNMB1 KIAA1549L KLHL24 KMO LPXN MAP3K12 MBD5 NDNF PIK3R1 PNRC1 PRRX1 PTK6 RAB26 RIN2 RNF32 SASH3 SEMA6A SLC4A4 SMARCE1 SOX9 ST3GAL5 ST6GALNAC2 TAX1BP1
TNFRSF11A TNFSF10 TP53AIP1 TSHB TSPAN31 WNT5A ZNF750 ZSWIM8

Study: PMID:16239301
Link: http://genesigdb.org/genesigdb/signaturedetail.jsp?signatureId=16239301-SuppTable2b
